# CCCAUUC

Organism: Mus musculus
Source: miEAA, miRBase Seed family mature

microRNAs (1):
mmu-miR-7674-3p
